syndromic X-linked intellectual disability Snyder type
Mus musculus, Alliance of Genome Resources disease annotations

A syndromic X-linked intellectual disability characterized by mild to profound intellectual disability, facial asymmetry, marfanoid habitus, asthenic habitus, unsteady gait, thickened lower lip, nasal dysarthic speech, narrow or cleft palate, osteoporosis, kyphoscoliosis, long great toes, short stature, pectus carinatum, and myopia that has material basis in mutation in the SMS gene on chromosome Xp22.

Identifier: DOID:0060802
Synonyms: MRXSSR; SMS-related condition; SMS-related disorder; Snyder-Robinson mental retardation syndrome; Snyder-Robinson syndrome; spermine synthase deficiency
Parent terms: is a syndromic X-linked intellectual disability; is a X-linked recessive disease
Evidence codes: IEA electronic annotation

Associated genes (1):
- Sms (spermine synthase): implicated via orthology, IEA based on SMS (Hsa), Sms (Dme)
